DNA-dependent protein kinase-DNA ligase 4 complex
Mus musculus, Gene Ontology annotations

A large protein complex which is involved in the repair of DNA double-strand breaks and, in mammals, V(D)J recombination events. It consists of the DNA-dependent protein kinase catalytic subunit (DNA-PKcs), the DNA end-binding heterodimer Ku, the nuclear phosphoprotein XRCC4 or a homolog thereof, and DNA ligase IV.

Identifier: GO:0005958
Parent terms: is a nonhomologous end joining complex; is a nuclear protein-containing complex
Aspect: cellular component
Evidence codes: IBA biological aspect of ancestor; IDA direct assay; IEA electronic annotation; ISO sequence orthology; ISS sequence or structural similarity

Genes annotated directly (6):
- Xrcc4 (X-ray repair complementing 4): part of, IDA PMID:15194694; ISO; IBA; IEA
- Xrcc5 (X-ray repair complementing 5): part of, IEA; ISO
- Lig4 (ligase IV, DNA, ATP-dependent): part of, IDA PMID:15194694; ISO; IBA; IEA
- Nhej1 (non-homologous end joining factor 1): part of, ISS; IEA; ISO
- Xrcc6 (X-ray repair cross complementing 6): part of, ISS; ISO
- Prkdc (protein kinase, DNA activated, catalytic polypeptide): part of, ISO; ISS; IEA
